Category: Proteolysis proteasome: 20S
Species: Caenorhabditis elegans
Database: WormCat

Genes (13):
pas-1, pas-2, pas-3, pas-4, pas-5, pas-6, pas-7, pbs-1, pbs-2, pbs-3, pbs-4, pbs-5, pbs-7
